Impaired Exercise Endurance MP:0012106
Mus musculus, Enrichr library MGI Mammalian Phenotype Level 4 2024

Set type: genes associated with a phenotype
Resource: http://www.informatics.jax.org/

Genes (45):
- Ncoa3 (nuclear receptor coactivator 3)
- Vgll2 (vestigial like family member 2)
- Gnao1 (guanine nucleotide binding protein, alpha O)
- Neu2 (neuraminidase 2)
- Syne1 (spectrin repeat containing, nuclear envelope 1)
- Npl (N-acetylneuraminate pyruvate lyase)
- Ache (acetylcholinesterase)
- Pfkm (phosphofructokinase, muscle)
- Col13a1 (collagen, type XIII, alpha 1)
- Bex1 (brain expressed X-linked 1)
- Pacsin2 (protein kinase C and casein kinase substrate in neurons 2)
- Slc18a3 (solute carrier family 18 (vesicular monoamine), member 3)
- Mettl21c (methyltransferase 21C, AARS1 lysine)
- Coq8a (coenzyme Q8A)
- Slc16a3 (solute carrier family 16 (monocarboxylic acid transporters), member 3)
- Dmd (dystrophin, muscular dystrophy)
- Prkab2 (protein kinase, AMP-activated, beta 2 non-catalytic subunit)
- Des (desmin)
- Ctcf (CCCTC-binding factor)
- Mybpc2 (myosin binding protein C, fast-type)
- Ank1 (ankyrin 1, erythroid)
- Mcu (mitochondrial calcium uniporter)
- Ostn (osteocrin)
- Jsrp1 (junctional sarcoplasmic reticulum protein 1)
- Fhl1 (four and a half LIM domains 1)
- Sco2 (SCO2 cytochrome c oxidase assembly protein)
- Slc6a6 (solute carrier family 6 (neurotransmitter transporter, taurine), member 6)
- Agl (amylo-1,6-glucosidase, 4-alpha-glucanotransferase)
- Ppargc1b (peroxisome proliferative activated receptor, gamma, coactivator 1 beta)
- Ccr5 (C-C motif chemokine receptor 5)
- Adck2 (aarF domain containing kinase 2)
- Cav1 (caveolin 1, caveolae protein)
- Nebl (nebulette)
- Apln (apelin)
- Aldh2 (aldehyde dehydrogenase 2, mitochondrial)
- Mtmr14 (myotubularin related protein 14)
- Ttn (titin)
- Cav2 (caveolin 2)
- Orm1 (orosomucoid 1)
- Bub1b (BUB1B, mitotic checkpoint serine/threonine kinase)
- Chchd10 (coiled-coil-helix-coiled-coil-helix domain containing 10)
- Il10 (interleukin 10)
- Aplnr (apelin receptor)
- Gyg1 (glycogenin 1)
- Cdk5rap1 (CDK5 regulatory subunit associated protein 1)
